Organism: Schizosaccharomyces pombe
Source: PomBase single-locus phenotype annotations

Genes whose perturbation gives this phenotype (1):
- cdc10 (DNA-binding transcription factor, MBF transcription factor complex subunit Cdc10): cdc10-129 (amino_acid_mutation, Not assayed or wild type, transcript expression level) PMID:9755169

Phenotype: decreased transcription during mitosis
A cellular process phenotype observed in the vegetative growth phase of the life cycle in which transcription occurs to a lower extent than normal during mitosis. All genes, or a specific subset of genes, may be affected.
Identifier: FYPO:0006544
Synonyms: decreased transcription during mitosis during vegetative growth; decreased transcription during mitotic nuclear division; reduced transcription during mitosis
Parent terms: is a decreased transcription during vegetative growth
